tRNA guanylyltransferase activity (GO:0008193)
Homo sapiens, miEAA, GO Annotations indirect mature

microRNAs (7):
hsa-miR-4775 hsa-miR-7159-3p hsa-miR-138-2-3p hsa-miR-615-3p hsa-miR-4482-3p hsa-miR-4735-5p hsa-miR-590-3p
